GO term: H2A-H2B histone complex chaperone activity
Species: Dictyostelium discoideum
Database: Gene Ontology annotations
Description: A histone chaperone that carries a H2A-H2B histone complex.
Identifier: GO:0000511
Synonyms: H2A-H2B histone carrier activity
Parent terms: is a histone chaperone activity
Aspect: molecular function
Evidence codes: IBA biological aspect of ancestor

Genes annotated directly (1):
- spt16 (FACT complex subunit SPT16): contributes to, IBA
